Organism: Homo sapiens
Source: Enrichr library DepMap WG CRISPR Screens Sanger CellLines 2019
Set type: genes whose CRISPR knockout reduces the fitness of a cancer cell line
Resource: https://depmap.org/

Genes (533):
TUBB4B, DDX55, CCDC144A, FMC1-LUC7L2, BOLA3, ABCD1, USP36, EEF2KMT, CCNC, SVBP, PPAN-P2RY11, SRP72, MLST8, WWTR1, FNTB, MRPL27, PAF1, RAD9B, XRCC3, DGKD, SHQ1, PTTG2, PEX3, RIC1, MRPS31,
VPS53, NDUFAB1, NCOR1, ARPC2, MRE11, COG1, DPM1, TIMM22, CENPO, MRPL11, LRRC37A3, EIF4G2, ARF1, DAP, CENPQ, MTRF1, MARS2, MSTO1, ZNF593, GOLT1B, PPP1R15B, LCE3D, CMC1, TMEM167A, ATP5F1C,
LLPH, METAP2, PMM2, ZNHIT6, LIMS4, MRPL17, NHLRC2, RAP1B, RTCB, FTSJ3, SKA3, EAF1, CTU2, NARS2, BAK1, GFM1, ISCA2, AKIRIN1, FEN1, PCYT2, CDC25B, RTEL1, NOP2, FXN, HORMAD2,
ACOX1, WBP1, TUBG2, RAB18, GET4, CSK, NOP53, PNKP, MRPL16, MT1B, ADAR, RALBP1, KRTAP5-8, LAMTOR4, ZMAT2, CLASRP, ABHD17A, GAPDH, CTDNEP1, TAAR1, MRPL47, POLR1D, NDOR1, TTC4, CHST8,
MRPL39, UCHL5, NFYB, MTPAP, RMND1, PTBP1, TIMM29, CMTR1, GTF3C5, SNAP23, AMD1, TAFAZZIN, RAB10, UBA6, MRPL58, CDCA5, EXOC2, PFDN5, THG1L, NPEPPS, HSD17B4, TXNRD1, KRT86, OIP5, HEPN1,
NBAS, PPP2R2A, TOMM70, ELP5, CFL1, PIGK, CTAGE9, MNAT1, MICOS10, MBTPS1, EFR3A, WDR7, ARPC3, ALG13, PEX13, IFNA21, COXFA4, POLR2M, ILK, BPTF, PSG6, POT1, DEFB129, CSTF1, TAPT1,
MCMBP, VCX2, PARL, TFDP1, CD3D, PTK2, ASPM, ALG8, SEC11A, DCP2, URM1, FAR2, CAND1, COG8, HSP90B1, IFNA1, ZNF143, CYCS, IDH3A, TELO2, CYP3A43, PSG2, THEM4, MRPL38, GIGYF2,
VOPP1, CRYBA1, DIAPH3, KIF14, ICE2, ZMAT5, PDCD5, BNIP3, H2BC18, KCNJ12, DPY30, TBCE, KTI12, CCDC86, COG3, ARMC5, RBM28, BRD8, IMMT, IQCB1, CLEC18C, MARK2, PSG5, GSTT2B, VCF2,
SUGT1, CAD, MRPS18A, TEAD1, NDUFB10, ATF4, EIF4E2, OSTC, POLR1G, SELENOW, ENO1, REV3L, LUC7L2, PQBP1, CRLS1, TIAL1, ISCA1, H2BC21, ATP5PD, GPHRB, RNF103-CHMP3, PRKAR1A, SMG7, MRPL57, LIMS1,
ACTB, KMT5A, WDR74, PRKAG1, ZNF236, ACLY, VCL, SEC63, KRTAP4-8, ORC5, PRCC, AIFM1, MRPL10, DPAGT1, RPN2, YIPF5, IDI1, ZNF574, VPS13D, LPAR1, SRPRB, NUFIP2, CENPP, USP1, COA5,
HTRA2, GTF2H4, FAM91A1, VHL, CHORDC1, NOP9, MCTS1, RDM1, MGAT1, CCDC12, CRIPTO, MMGT1, MIX23, SHOC2, SLC4A7, LIN37, ELP2, NAA30, KRTAP12-4, DDX11, NBPF4, UBIAD1, USP7, MRPS5, DNAJC11,
LRPPRC, MRPS17, PNISR, MAP1LC3B, UQCR11, UBE2N, SERP1, MTX2, POU2F1, FAM171B, XRCC2, CD8B, UQCRH, IPO9, CARNMT1, OGDH, MED1, RTRAF, SOD2, CEP192, TIPARP, ZNF181, RPS19BP1, PELO, ATP5F1B,
SAR1A, PA2G4, MRPL45, TBL1XR1, HUWE1, ATP5PO, KDSR, PEX19, MRGBP, H2AC7, PLA2G10, CTU1, GTF3C4, NUP35, PRKRIP1, TGFBR2, TMEM258, TRMT61A, ZC3H13, QRSL1, TAF8, RARS2, SNRPC, SUMO4, PKN2,
FDXR, SPRR1B, TSEN2, RRAGA, LAGE3, MIS18BP1, TRAPPC13, UGP2, UBA3, POLR1E, ESCO2, WNK1, PFDN1, STN1, PGAM1, KISS1, UBC, PRAC1, H2BC12, VEZT, PIK3R4, CLPB, TBCC, ERCC6L, MRPL23,
TPRKB, PPP2R3C, PFDN4, EXOC8, AK4, SASS6, PPP1R14B, BARD1, OSBP, SEC23A, AIRIM, DNAAF10, HYDIN, METAP1, DDX1, PTDSS1, TRAIP, DYNLL1, OCM2, GMNN, TMEM242, GFER, MOCS3, COG7, MRPL30,
VEZF1, AMY2B, TIMCC, ZCRB1, XRN1, CAB39, CCDC144NL, GAR1, LCMT1, FAM25A, HGS, ANXA8L1, LMNA, PTMA, DHPS, RANBP1, HSCB, HYOU1, DHX33, SFSWAP, RAB6A, ACSL4, DNMT1, GSTA5, GTF2H3,
TPI1, WAC, ARID4B, UBE2A, AGAP6, ACO2, ANAPC15, SRP14, UBE2S, AARS2, PRP4K, CCAR1, PGK1, GET1, TSLIG3B, MRPL49, MRPS18C, ARL1, KRT81, PEX16, EHMT2, ARFRP1, RPL10, MYH9, VPS29,
FOXM1, ATP5PB, GPHRA, ASCC1, RRAGC, EXOC1, GET3, TSC22D2, BIRC6, SRF, CENATAC, TIMM23, STIL, NAE1, TRPM7, MPHOSPH8, CMIP, IMPDH2, UTP23, COG4, GFPT1, XPO5, DNLZ, EMC7, ZNHIT3,
TRMT6, BTBD7, OLA1, YPEL5, BORA, ITGB5, CTC1, MTFMT, ZRSR2, CCDC174, VPS35, FAM168A, CHD4, TLK2, C12orf75, GTF3C3, PDCL3, TOE1, NASP, CDK5RAP3, RAB1A, NOTCH2NLA, TFAM, MED26, SLC39A10,
TAF1D, GPI, ACTR1A, SCG5, ARHGEF7, EIF4B, CDIPT, CD86, TM2D2, NAA25, RIMBP3B, EIF3H, RPN1, ALG5, INO80B, MRPL43, PDCL, DTWD1, AGR3, TGFBR1, CEND1, TWF1, TAF13, TOMM20, LSM10,
ACTR3, CAMLG, H2AB1, ERCC6-PGBD3, IFNA4, ORC3, FERMT2, VBP1, EMC3, H3C15, SANBR, UFC1, COIL, MVD, VDAC2, IFNL2, GEMIN2, EXOC5, CDH2, NFE2L2, PDCL2, ATP5PF, TRIM37, C8orf44, C5orf15,
CCNYL1, DIS3, CTPS1, ITGAV, MBTPS2, PPRC1, AP1G1, COX20

Gene set: LXF 289
